Gene list: KALRN human kinase ARCHS4 coexpression
Species: Homo sapiens
Database: Enrichr library ARCHS4 Kinases Coexp
Set type: genes whose expression correlates most with the named gene across public RNA-seq samples
Resource: http://amp.pharm.mssm.edu/archs4

Genes (299):
ABI2 ADAM11 ADAM22 ADCY1 ADCY2 ADGRB2 ADGRL1 ADGRL3 AGAP1 AJAP1 AK5 AKAP6 ANK3 ANKS1B AP3B2 APBA1 APBA2 APBB1 APC APLP1 ARHGAP21 ARHGAP32 ARHGEF9 ARNT2 ASTN1
ATP1A2 ATP1A3 ATP2B2 ATP2B3 ATP8A2 ATP9A ATRNL1 B3GAT1 BRSK1 BRSK2 BSN C11orf87 C4orf50 CA11 CABP1 CACNA1B CACNA1E CACNA2D1 CACNB4 CACNG3 CADM2 CADM3 CALM1 CALM3 CAMK2A
CAMK2B CAMK2N1 CAMKV CASKIN1 CDK5R1 CDK5R2 CDKL5 CELF3 CELSR3 CEND1 CHD5 CHL1 CHN1 CHRM1 CLCN4 CLIP3 CLSTN1 CLSTN3 CLVS2 CNKSR2 CNTNAP1 CORO2B CPLX2 CREG2 CSMD1
CSRNP3 CTIF CTNNA2 CTNND2 DCLK1 DCLK2 DDN DGKI DIRAS1 DIRAS2 DLG2 DLG4 DLGAP1 DLGAP3 DNAAF9 DNAJC6 DNM1 DNM3 DOCK3 ELAVL3 ENC1 ENO2 EPB41L1 FAIM2 FAM131B
FAM163B FAT3 FRMPD4 FRRS1L FUT9 GABBR1 GABBR2 GABRA1 GABRA4 GALNT17 GAS7 GDI1 GNAO1 GRIA2 GRIN1 GRIN2A GRIN2B GRM5 GUCY1A2 HECTD4 HECW1 HPCA HPCAL4 HRH3 HSPA12A
IDS ITSN1 JPH3 JPH4 KBTBD11 KCNA1 KCNA2 KCNB1 KCNC2 KCNH1 KCNJ4 KCNJ9 KCNQ2 KCNQ3 KCNS1 KCNS2 KCNT1 KIAA0513 KIAA1549L KIF1A KIF1B KIF3C KIF5A KIF5C KLC1
LMTK3 LONRF2 LRP1B LRRC7 LRTM2 LSAMP LYNX1 MAGI2 MAP1A MAP1B MAP2 MAPK10 MAPK8IP1 MAPK8IP2 MAPRE3 MAPT MCF2L MDGA1 MGAT5B MPPED1 MRTFB MTCL2 MTURN MYO5A MYT1L
NAPB NCAM1 NCDN NCS1 NDRG4 NFASC NGEF NMNAT2 NOS1AP NPTXR NRN1 NRXN2 NRXN3 NSG2 NTRK3 NYAP1 OLFM1 OPCML OTUD7A PACSIN1 PALM PCDHGC5 PCLO PDZD4 PEX5L
PGBD5 PHACTR3 PHF24 PHYHIP PIP4K2B PITPNM3 PLCB1 PLXNA2 PLXNA4 PNMA8B PPFIA2 PPM1L PPP2R2C PREPL PRKCE PRKCG PRR36 PRRT2 PSD PSD3 PTPN5 PTPRD RAB3A RAB6B RAPGEF4
RAPGEF5 RASGRF1 RBFOX1 RCAN2 RIMS3 RORB RP3-403A15.5 RP5-1187M17.10 RPH3A RTN1 RUNDC3A SCAMP5 SCN1A SCN2A SCN2B SCN3A SCN3B SCN8A SEPTIN3 SEPTIN5 SGIP1 SHC3 SLC12A5 SLC17A7 SLC1A2
SLC22A17 SLC24A2 SLC4A10 SLC6A17 SLC6A7 SLC8A2 SNAP25 SNAP91 SNPH SPARCL1 SPTAN1 SPTBN4 SRCIN1 SRGAP3 ST8SIA3 STX1B STXBP1 STXBP5L SULT4A1 SV2A SV2B SYN1 SYN2 SYNE1 SYNJ1
SYP SYT1 SYT11 SYT16 THRA TLN2 TMEM130 TMEM151B TMEM178B TMEM59L TMOD2 TPPP TRIM2 TTBK1 TTLL7 UNC13A UNC13C UNC5A UNC80 VSNL1 WNK2 YWHAG YWHAH ZNF365
